# clozapine

Organism: Rattus norvegicus
Source: DrugCentral

Targets (38):
- Adcy1 (adenylate cyclase 1): pIC50 6.85; enzyme
- Adcy2 (adenylate cyclase 2): pIC50 6.85; enzyme
- Adcy3 (adenylate cyclase 3): pIC50 6.85; enzyme
- Adcy4 (adenylate cyclase 4): pIC50 6.85; enzyme
- Adcy5 (adenylate cyclase 5): pIC50 6.85; enzyme
- Adcy6 (adenylate cyclase 6): pIC50 6.85; enzyme
- Adcy8 (adenylate cyclase 8): pIC50 6.85; enzyme
- Adra1a (adrenoceptor alpha 1A): pKi 7.66; gpcr
- Adra1b (adrenoceptor alpha 1B): pKi 8.445; gpcr
- Adra2a (adrenoceptor alpha 2A): pKi 7.72; gpcr
- Adra2b (adrenoceptor alpha 2B): pKi 7.24; gpcr
- Adra2c (adrenoceptor alpha 2C): pKi 7.24; gpcr
- Adrb1 (adrenoceptor beta 1): pKi 4.59; gpcr
- Chrm1 (cholinergic receptor, muscarinic 1): pKi 8.68; gpcr
- Chrm2 (cholinergic receptor, muscarinic 2): pKi 7.34; gpcr
- Chrm3 (cholinergic receptor, muscarinic 3): pKi 7.6; gpcr
- Chrm4 (cholinergic receptor, muscarinic 4): pKi 7.6; gpcr
- Chrm5 (cholinergic receptor, muscarinic 5): pKi 7.6; gpcr
- Drd1 (dopamine receptor D1): pKi 7.37; gpcr
- Drd2 (dopamine receptor D2): pKi 7.47; gpcr
- Drd3 (dopamine receptor D3): pKi 6.79; gpcr
- Drd4 (dopamine receptor D4): pKi 8.05; gpcr
- Drd5 (dopamine receptor D5): pKi 6.49; gpcr
- Hrh1 (histamine receptor H 1): pKi 8.54; gpcr
- Hrh3 (histamine receptor H3): antagonist; pKi 5.8; gpcr
- Hrh4 (histamine receptor H4): antagonist; pKi 5.7; gpcr
- Htr1a (5-hydroxytryptamine receptor 1A): pKi 7.41; gpcr
- Htr1b (5-hydroxytryptamine receptor 1B): pIC50 5.6; gpcr
- Htr1d (5-hydroxytryptamine receptor 1D): pKi 6.68; gpcr
- Htr1f (5-hydroxytryptamine receptor 1F): pKi 6.68; gpcr
- Htr2a (5-hydroxytryptamine receptor 2A): pKi 8.22; gpcr
- Htr2b (5-hydroxytryptamine receptor 2B): pKi 8.74; gpcr
- Htr2c (5-hydroxytryptamine receptor 2C): pKi 8.1; gpcr
- Htr3a (5-hydroxytryptamine receptor 3A): pKi 7.28; ion channel
- Htr3b (5-hydroxytryptamine receptor 3B): pKi 7.28; ion channel
- Htr6 (5-hydroxytryptamine receptor 6): antagonist; pKi 8.4; gpcr
- Htr7 (5-hydroxytryptamine receptor 7): pKi 8.2; gpcr
- Slc6a2 (solute carrier family 6 member 2): pKi 6.41; transporter
